Organism: Homo sapiens
Source: Enrichr library CellMarker 2024
Set type: marker genes of a cell type
Resource: http://bio-bigdata.hrbmu.edu.cn/CellMarker/

Genes (12):
- CALD1 (caldesmon 1)
- COL11A1 (collagen type XI alpha 1 chain)
- COL11A2 (collagen type XI alpha 2 chain)
- COL3A1 (collagen type III alpha 1 chain)
- COL4A1 (collagen type IV alpha 1 chain)
- CXCL13 (C-X-C motif chemokine ligand 13)
- IGFBP2 (insulin like growth factor binding protein 2)
- IGFBP7 (insulin like growth factor binding protein 7)
- PTGDS (prostaglandin D2 synthase)
- SPARCL1 (SPARC like 1)
- TAGLN (transgelin)
- TIMP1 (TIMP metallopeptidase inhibitor 1)

Gene set: Fibroblast Spleen Human
